# adaptive thermogenesis

Organism: Homo sapiens
Source: Gene Ontology annotations
Aspect: biological process
Evidence codes: IBA biological aspect of ancestor; IDA direct assay; IEA electronic annotation; ISS sequence or structural similarity; TAS traceable author statement

The regulated production of heat in response to short term environmental changes, such as stress, diet or reduced temperature.

Genes annotated directly (8):
- CLMB (calcimembrin): involved in, IDA PMID:40355556; IBA; IEA
- CLSTN3 (calsyntenin 3): involved in, ISS
- PM20D1 (peptidase M20 domain containing 1): involved in, TAS; IBA; IEA
- SLC25A4 (solute carrier family 25 member 4): involved in, TAS; ISS; IEA
- THADA (THADA armadillo repeat containing): involved in, ISS
- UCP1 (uncoupling protein 1): involved in, ISS; IBA; IEA
- UCP2 (uncoupling protein 2): involved in, IBA
- UCP3 (uncoupling protein 3): involved in, IBA

Genes annotated directly: involved in, ISS; IEA (7):
MIMS1 S100B SORL1 ZBTB7B HNRNPU SLC25A5 ADISSP

Further genes annotated to more specific terms (8):
ALPL, APPL2, BMP8A, CKB, OMA1, SCT, SCTR, TRPV4

Identifier: GO:1990845
Parent terms: is a temperature homeostasis
Child terms with annotated genes: diet induced thermogenesis (8); cold-induced thermogenesis (1); futile creatine cycle (2)
